microRNA set: mesenchymal cell differentiation involved in lung development (GO:0060915)
Species: Mus musculus
Database: miEAA, GO Annotations indirect mature

microRNAs (10):
mmu-miR-17-5p, mmu-miR-185-5p, mmu-miR-1943-5p, mmu-miR-20a-5p, mmu-miR-31-5p, mmu-miR-338-3p, mmu-miR-3473a, mmu-miR-494-3p, mmu-miR-758-3p, mmu-miR-882
